Disease: retinitis pigmentosa 44
Species: Homo sapiens
Database: Rat Genome Database disease ontology annotations
Description: A retinitis pigmentosa that has material basis in mutation in the RGR gene on chromosome 10q23.
Identifier: DOID:0110394
Synonyms: RP44
Parent terms: is a retinitis pigmentosa
Evidence codes: IAGP association of genotype and phenotype

Genes annotated directly (1):
- RGR (retinal G protein coupled receptor): IAGP from ClinVar; IAGP from OMIM; IAGP from ClinVar PMID:10581022; 2 more
